REPIN1 (replication initiator 1)
Homo sapiens, ChEA3 tissue library, pancreas

Content: genes co-expressed with the factor in samples of this tissue

Co-expressed genes (300):
TMEM184B KLC2 FBRS FBRSL1 PTPN23 FOXP4 ZNF628 CHERP SCAF1 RAI1 GNA11 SDF4 PGAP6 ZNF358 WIZ CIC TMEM129 KIAA2013 MLLT1 ZNF316 MAP1S AP3D1 TESK1 ZNF865 SLC38A10
RFX1 IRF2BP1 RAVER1 CAMSAP3 ZNF775 FIZ1 PPP6R1 SETD1A ZNF598 HNF1A SLC4A2 NCLN REXO1 CASKIN2 MBD3 UPF1 ATN1 PIK3R2 SREBF1 CSNK1D BCAR1 ZNRF2P1 NCOR2 MED16 MIDN
ARHGDIA PLEKHM2 ATP13A1 ARHGAP39 ATG9A GLIS2 NAGLU TAOK2 TBC1D10B POLRMT MAP3K11 RAB11FIP3 CUEDC1 DGCR2 AHDC1 MEX3D NUMA1 POR DVL3 RP11-958N24.1 TMEM132A ZNF768 VWA1 CLCN7 CARD10
PPP1R26 SGTA SYVN1 STRN4 ULK1 SCAMP4 PHETA1 SH3GL1 CDIPT SKI ZNF787 DAGLA MAP7D1 ZNF579 AP5B1 WDR24 NCDN ZBTB45 ZNF837 INTS1 CTBP1 PWWP2B TMUB1 ALG12 DVL1
PITPNM1 PELP1 ESRRA PLXNB2 TLE5 ZNF213 PKD1 FLYWCH1 CLUH AGAP3 NAA60 ARSA MAZ CSNK1G2 PKD1P1 SCRIB CEP170B SAMD1 FAM234A RUSF1 PHRF1 TRAPPC14 FURIN ZNF513 AKAP17A
MMP15 PRR12 CDC42EP1 SETD1B ZNF687 PRKCSH LMF2 SF3A2 ZNF282 SLC66A2 SRRT ZC3H7B INPP5E ATP13A2 MARCHF9 LEMD2 TRAF7 PTBP1 ZNF219 RUSC1 PIAS4 CHPF2 KLF16 HACL2 RAB11B
GIT1 ZNF574 MARK2 DVL2 NELFB STK11 NEURL4 SHB MED24 SGSH MINK1 PPAN-P2RY11 BICRA RP5-1187M17.10 DDX54 ERF PCNX3 GGN GET4 DUSP8 MGRN1 TLNRD1 ZNF777 DDR1 RNF40
ZNF703 RFNG VPS51 HGS DOT1L NR2F6 AP1B1 IRF2BPL ABCA2 DUS1L PNPLA6 GPAA1 TBC1D9B CHPF WFS1 ADAT3 MGAT4B ZDHHC8 MED25 MOGS ATXN7L3 CAPN15 PIM3 ZER1 BSG
MTSS2 ATXN2L XAB2 USP20 RP11-274B21.4 DAPK3 ATG2A TLE2 SBF1 AXIN1 PKN1 PKD1P6 ABHD8 GRN SPNS1 RERE SART1 EPN1 CDC42BPB DNAJC5 TMUB2 PIGQ NHSL3 NYAP1 TRIM28
SIPA1L3 MNT UBXN6 LRP10 DLGAP4 DGKZ CCDC120 USP19 SEZ6L2 LRRC14 FAAP100 ZNF335 DENND4B SLC25A10 RPUSD1 LSR SGSM2 KLHL17 RP11-1212A22.1 ZNF205 SLC25A22 ZNF512B RNF126 TPRN ZNF444
ST14 PEX10 HIP1R PLEKHH3 TNRC18 PACS2 FBXL19 RNF31 FOXO6 DOHH CLPTM1 FASTK KMT2B TRABD MGAT1 MAN2B1 SNAPC4 AKT1 EDC4 CAMTA2 FHIP1B CRTC1 RUSC2 RAB43 TRMT2A
SUN2 MAFG INPPL1 BRAT1 IGSF8 MAP2K7 CPTP TMEM250 RANBP3 ITPR3 MUS81 CDC42BPG LRFN4 PHF1 DGKQ ZBTB42 WDR81 GNB2 HSPG2 MBOAT7 RTKN RAB40C SMPD4 ZBTB7B MLXIP
